obstructive hydrocephaly
Mus musculus, Mouse Genome Informatics, Mammalian Phenotype annotations of single-gene genotypes

hydrocephaly due to a block in cerebrospinal fluid flow in the ventricular system

Identifier: MP:0000917
Synonyms: non-communicating hydrocephalus; non-communicating hydrocephaly; noncommunicating hydrocephalus; noncommunicating hydrocephaly; obstructive hydrocephalus
Parent terms: is a hydrocephaly
Child terms with annotated genes: cerebral aqueductal stenosis (12)

Genes whose perturbation gives this phenotype (11):
- Eml1 (echinoderm microtubule associated protein like 1): Eml1<tvrm360>/Eml1<tvrm360> PMID:32221352
- hy1 (hydrocephalus 1): hy1/hy1
- Jam3 (junction adhesion molecule 3): Jam3<tm1Rha>/Jam3<tm1Rha> PMID:23029139
- Katnip (katanin interacting protein): Katnip<Gt(RRG309)Byg>/Katnip<Gt(RRG309)Byg> PMID:26714646
- Myo9a (myosin IXa): Myo9a<tm1.2Bah>/Myo9a<tm1.2Bah> PMID:19828736
- Nek1 (NIMA (never in mitosis gene a)-related expressed kinase 1): Nek1<kat>/Nek1<kat> PMID:9070925; Nek1<kat-2J>/Nek1<kat-2J> PMID:9070925
- oh (obstructive hydrocephalus): oh/oh PMID:4116482
- Slx4 (SLX4 structure-specific endonuclease subunit): Slx4<tm1a(EUCOMM)Wtsi>/Slx4<tm1a(EUCOMM)Wtsi> PMID:21240276
- Smarcb1 (SWI/SNF related BAF chromatin remodeling complex subunit B1): Smarcb1<em1Koke>/Smarcb1<em1Koke> PMID:37219662
- Tal2 (T cell acute lymphocytic leukemia 2): Tal2<tm1Thr>/Tal2<tm1Thr> PMID:11071772
- Ulk4 (unc-51-like kinase 4): Ulk4<tm1a(KOMP)Wtsi>/Ulk4<tm1a(KOMP)Wtsi> PMID:27445138

Further genes annotated to more specific terms (7):
- Bicd2 (BICD cargo adaptor 2)
- Sptan1 (spectrin alpha, non-erythrocytic 1)
- Cfap206 (cilia and flagella associated protein 206)
- Rfx4 (regulatory factor X, 4 (influences HLA class II expression))
- Trim71 (tripartite motif-containing 71)
- Ccdc85c (coiled-coil domain containing 85C)
- Rnd3 (Rho family GTPase 3)
